GO term: D-glucuronate catabolic process
Species: Escherichia coli K-12
Database: Gene Ontology annotations
Description: The chemical reactions and pathways resulting in the breakdown of D-glucuronate, the D-enantiomer of glucuronate.
Identifier: GO:0042840
Synonyms: D-glucuronate breakdown; D-glucuronate catabolism; D-glucuronate degradation
Parent terms: is a glucuronate catabolic process
Aspect: biological process
Evidence codes: IBA biological aspect of ancestor; IDA direct assay; IEP expression pattern; IMP mutant phenotype

Genes annotated directly (7):
- kdgK (2-dehydro-3-deoxygluconokinase): acts upstream of or within, IMP PMID:4359651; IMP PMID:4944816 | involved in, IBA
- kduD (2-keto-3-deoxy-D-gluconate dehydrogenase): acts upstream of or within, IEP PMID:23437267
- kduI (5-dehydro-4-deoxy-D-glucuronate isomerase): acts upstream of or within, IDA PMID:23437267; IEP PMID:23437267 | involved in, IBA
- uxaC (D-glucoronate/D-galacturonate isomerase): acts upstream of or within, IDA PMID:4594308 | involved in, IBA
- uxuA (D-mannonate dehydratase): acts upstream of or within, IMP PMID:4570161; IMP PMID:6997263 | involved in, IBA
- uxuB (D-mannonate oxidoreductase): acts upstream of or within, IMP PMID:6997264 | involved in, IBA
- ydjH (L-glycero-L-galacto-octuluronate kinase): involved in, IBA
